microRNA set: tRNA threonylcarbamoyladenosine metabolic process (GO:0070525)
Species: Homo sapiens
Database: miEAA, GO Annotations indirect mature

microRNAs (13):
hsa-miR-1277-5p, hsa-miR-196a-5p, hsa-miR-345-3p, hsa-miR-3913-3p, hsa-miR-4311, hsa-miR-4725-5p, hsa-miR-4766-5p, hsa-miR-489-3p, hsa-miR-505-5p, hsa-miR-514a-3p, hsa-miR-514b-3p, hsa-miR-539-5p, hsa-miR-630
